Organism: Homo sapiens
Source: Harmonizome dataset GDSC Cell Line Gene Expression Profiles
Set type: cell line
Association: gene-cell line associations by differential expression of gene across cell lines
Measurement: gene expression by microarray

High expression (282):
CEP85, CSF2RA, BBS9, MOB3B, PINK1, FDX1, ATG14, CLIP1, ZNF79, SPRR3, IMPA2, ULK1, HSPB8, SLC9A1, RAD23B, RPS6KA4, OLR1, CCSER2, VLDLR, SGMS1, PKP2, HSD3B1, CLDN6, B4GALT4, GJA5,
SLCO2A1, HIC2, ZNF468, CTAGE1, XRCC4, SLC17A5, MBNL2, ART4, FYB1, DDB2, NSFL1C, ABCG2, SAP30L, DUSP14, SLC16A1, BFSP1, CSF1R, SIGLEC5, SC5D, SPAG9, STX3, CYB5R1, TRIAP1, PSG2, CLP1,
ATMIN, CDK3, ATP13A3, USP15, JADE3, FBN2, LIPG, BACH1, IL36RN, CYP2J2, EPHA1, EHD1, ATP11A, SLC38A2, DNAJC15, SLC27A6, GRIK3, NYNRIN, VGLL1, TAB2, RP2, ZNF611, SNX2, PTPN21, SRGAP2,
ZNF410, SLC8B1, ATP10D, ADGRE5, DSC2, PPT2, CTPS1, PXN, TLR7, GLRX, NUP50, YTHDF2, TNFRSF10C, KLF4, SLC6A5, FBLN1, PAK2, ITCH, LY6G6C, RALB, RCN1, CST6, ASAP3, EXPH5, VCP,
SLC1A6, OPA3, ADAMTS1, PCNA, NR1H3, ATF7IP2, CYTH3, HEXB, SDCBP, CLEC1A, EEIG1, SEPTIN8, ABCA12, TRIP10, S100A13, ZNF702P, ARHGAP12, CYP11A1, EPAS1, STYK1, UBE2L3, STK3, CST5, MXRA8, GABARAPL1,
DOHH, PSTPIP2, UPP1, ANKRD12, KCNK1, VAMP7, PACSIN3, RPL23AP7, SNX24, ZNF292, TCP11L1, DENR, CTNNAL1, FAR2, ARID3A, OVOL1, ACOX1, DNAJB6, SPAG1, SLC5A6, GPR37, STAT4, HYAL4, RPP38, MSX2,
PCSK6, RASSF8, TNXB, SMYD2, HSF2BP, YIPF1, SH3GLB2, RRAGC, CASP4, PLAC4, PPP4R1, DOCK9, SLC7A7, ZBTB10, DPP4, SMAD5-AS1, GULP1, ITPRID2, CDYL, ACE2, GPATCH3, PSEN1, TMEM131, AHNAK, ARHGEF18,
RRBP1, CCDC51, MPZL1, NOS3, CRISPLD2, QTMAN, FASTKD5, GREB1L, SERPINA2, PICALM, GTF2B, SOX13, RIOK3, LAMA2, EVI5, MYLIP, ARRB1, MBOAT7, PTER, IFI6, CDKN1A, HSPBAP1, YPEL5, PSG5, GRAMD2B,
TUFT1, UPK1B, TDG, EDDM3A, RNF185, TRERF1, TLE1, EIF4EBP2, TIAM1, VAV2, CLN3, CEACAM1, CHFR, ELOVL1, ZNF175, CLTB, NECTIN2, OSTF1, CPM, FABP2, CCNE1, DVL3, GALNT6, ZFAND5, SPART,
ENTPD1, CLEC7A, EP300, COMMD8, VGLL3, OR7E19P, LYPD3, STS, RASL11B, UBR4, ADK, SSX3, DSG1, SPTLC1, DTX4, PTS, TIMP3, ZDHHC7, F11R, ZNF137P, PLK3, GATA2, DNAJA1, RNF19B, CPVL,
FMNL2, C4BPB, PRSS8, PVR, H2BC4, SOX15, SNX6, LEPROT, KLF6, GMFB, PSMD11, ZDHHC18, PLEKHF1, FOXO3, PRKCZ, BCAR3, SLC2A3, MAP3K8, SLC1A3, PDCD6IP, LCAT, FOXJ2, SNAP29, GOLPH3, ENPEP,
PLXNA2, DSC1, RNASE1, LOC51145, GCC1, OXSR1, SLC7A8

Low expression (402):
LANCL1, TUBGCP4, OAZ2, NDUFS2, MMUT, ATF2, PARP3, POLR3G, CBX6, DYRK4, CCDC88A, RBBP8, VAMP4, SPG21, SOX12, IPO9, TERF2IP, SORD, TSPYL2, R3HDM1, IVNS1ABP, PMS2P1, GABPB1-IT1, IFT38, PREPL,
ZMAT5, PNPO, RAP1GDS1, RPAP1, USP27X, NDUFA7, WDR3, ANKRD36B, TNS2, HYPK, ADSL, CD320, ATP5MC1, CLPP, THRA, MAP3K3, ANP32A, EIF5A2, IFT81, CAPN5, CD82, HAX1, ATP8B2, MAGED2, RO60,
PGK1, SRBD1, PTBP2, PMS2P3, SIGMAR1, NTHL1, BDH2, MRPL16, APOC4, RFX5, LAS1L, CHCHD2, PEX1, USP13, PMS2P2, BRD8, SUCLG1, PEX11B, AGA, PALS2, CUEDC2, HERC2, SLC23A2, NDUFS7, IMPDH1,
MARCHF8, BTN2A2, UBR5, ALDH6A1, CCDC28B, MATR3, FAN1, FGF5, BCS1L, DHX35, XYLB, MTMR4, ALKBH4, WDR19, LAT2, E2F3, ZMYM3, PILRA, FAT4, TMEM143, HNRNPUL1, BARD1, ZNF710, UBE3A, TAFAZZIN,
PCGF1, SLC27A5, HADH, LTA4H, PSIP1, PYCR3, STX16, CAPN9, GKN1, CHST7, GPI, DNAH2, TM2D3, DALRD3, PAPSS1, HMGXB4, SIX2, VIM, ELP6, FOXP1, SFI1, POLD2, ENO2, ABCB7, PDE6D,
ANKRD28, PAICS, CEP170, HCFC1R1, ZNF562, STX10, FBXO17, PHF21A, GET1, GSTA4, FANCL, DYRK1B, ZNF451, TSPAN5, STAT5A, DNAAF5, POLDIP2, RUVBL1, STK39, SERHL, CAMK1, TOR1AIP1, TXN2, H2BC11, SLC25A14,
DUT, GCDH, PATZ1, BBS4, NDUFS1, PARP1, VPS33B, NDUFB1, RFX3, MXI1, BICD1, ADCY3, TMCC2, NDE1, IFRD2, TP53BP1, CAT, KAT2A, TFF2, BCL9, SUMO2, STARD7, PNRC1, FTO, NDUFA3,
ANKZF1, SCAMP1, CEP350, CLPX, SULT1C2, DTX2P1-UPK3BP1-PMS2P11, HAB1, ZNF609, QPCTL, FIS1, SAP30, RBMX2, TPR, TFR2, OAT, GPR135, GNL1, FAM168A, FAM8A1, RAB13, NFIX, KCTD17, SLC2A6, PARP6, IRX5,
PIH1D1, CLASP1, NRXN2, CRYBB3, CSTF2T, DHPS, COX7B, BCO1, MTARC2, ACACB, SLC38A4, IQCH, ZER1, INSR, NUMA1, DNM1, SGSM2, TADA3, TMEM161A, CHD1L, BLTP2, BDH1, DEDD, SMAD6, LRRC49,
COXFA4, CYC1, PDK3, GUCY1B2, ZNF692, APOA4, TRA2A, NEK1, PIGB, ST3GAL2, GPD1L, ITGA7, GPX7, NDUFA2, MYO15B, HERC1, SLC4A7, CENPS, COX15, TNKS, LPAR6, TSC22D3, GNB5, TRANK1, APOL3,
MED12, BCKDHA, NSUN3, STAU2, ING4, MANEA, POLR2I, MCF2, ING3, SLC9A7, ZMYM2, TIPRL, PFKM, DPM3, COQ6, FKBP8, CCPG1, PRAF2, SEPTIN6, ZBTB20, FBXO9, PTCD3, LINC00869, ZNF189, PSMC3IP,
HDAC5, USP3, LRP8, HPRT1, MED25, NLE1, GAA, CLEC11A, DGKI, PPOX, TMF1, SNRPN, BAHCC1, POLA1, ZNF576, PRKD1, REEP2, HS2ST1, NONO, C2CD5, PCBP4, CDC40, EFNA3, ERG, PEX6,
LAMC3, PDHB, NPRL2, H1-5, RAB11FIP3, COX5B, ERCC1, CCP110, USP11, DLG3, FGF6, ZNF516, ARPP19, ARL3, IFT52, SLC2A9, HOMER2, GAPDHS, NPHP4, CHRNA5, BBS1, TRIM3, NDUFA13, NISCH, SLC25A11,
TXNL4A, MID1IP1, H2AZ2, ME2, WDR5B, PDP1, HNRNPH3, FGF4, FBXL15, HSPA6, PAK3, SELENOP, ABCA3, FAHD2A, NEIL3, COPS8, THYN1, PDE12, FAM13C, SF3A1, MLNR, CUTA, SMARCA5, METTL13, SLC25A12,
SETD5, ATM, NDUFV1, SNAPC3, EAF2, DLEU1, PEMT, DGKE, TMEM131L, DNAJC17, MRPS14, TRAF5, OR10H2, TNMD, KDM3A, BAHD1, STRADA, CALM3, IGFLR1, ANKRD53, ATP5F1E, NEFH, SSX2IP, DHX30, MRPL4,
NAT10, MMP20, PIN1, COL8A1, VPS13A, RPS6KA5, MAP2K5, PDE10A, BRPF1, GK, UNC45A, HTR3A, AGT, LARGE1, TOP2B, ODAD2, TNP2, IQCB1, LPP, CGREF1, ZMYM6, SCLY, H2AC8, POLG2, ALDH2,
ARL17A, ACOT8

Gene set: HT-1197
